Organism: Homo sapiens
Source: RegNetwork

Targets (14):
CNOT7 ERBB2 IL2 MAPK1 MARCKS SCMH1 SETDB1 SMAD1 SMAD2 SMAD3 SMAD4 SMAD5 SMAD6 SMAD9

Regulator: TOB1 (transducer of ERBB2, 1)
